# Corneal cell, Cornea

Organism: Mus musculus
Source: CellMarker 2.0
Tissue: Cornea
Condition: normal

Marker genes (2):
- Krt12 (keratin 12): experiment (PMID 33984282)
- Slurp1 (secreted Ly6/Plaur domain containing 1): experiment (PMID 33984282)

Papers: Discrete limbal epithelial stem cell populations mediate corneal homeostasis and wound healing. Cell stem cell 2021 (PMID 33984282)
